Organism: Homo sapiens
Source: Harmonizome dataset WikiPathways Pathways 2024
Set type: pathway
Association: protein-pathway associations from curated pathways
Measurement: association by literature curation

Genes (54):
- AKT1 (AKT serine/threonine kinase 1)
- ATF2 (activating transcription factor 2)
- CHUK (component of inhibitor of nuclear factor kappa B kinase complex)
- ECSIT (ECSIT signaling integrator)
- HSPB2 (heat shock protein family B (small) member 2)
- IKBKB (inhibitor of nuclear factor kappa B kinase subunit beta)
- IKBKG (inhibitor of nuclear factor kappa B kinase regulatory subunit gamma)
- IL1A (interleukin 1 alpha)
- IL1B (interleukin 1 beta)
- IL1R1 (interleukin 1 receptor type 1)
- IL1RAP (interleukin 1 receptor accessory protein)
- IRAK1 (interleukin 1 receptor associated kinase 1)
- IRAK2 (interleukin 1 receptor associated kinase 2)
- IRAK3 (interleukin 1 receptor associated kinase 3)
- IRAK4 (interleukin 1 receptor associated kinase 4)
- JUN (Jun proto-oncogene, AP-1 transcription factor subunit)
- MAP2K1 (mitogen-activated protein kinase kinase 1)
- MAP2K2 (mitogen-activated protein kinase kinase 2)
- MAP2K3 (mitogen-activated protein kinase kinase 3)
- MAP2K4 (mitogen-activated protein kinase kinase 4)
- MAP2K6 (mitogen-activated protein kinase kinase 6)
- MAP2K7 (mitogen-activated protein kinase kinase 7)
- MAP3K1 (mitogen-activated protein kinase kinase kinase 1)
- MAP3K14 (mitogen-activated protein kinase kinase kinase 14)
- MAP3K2 (mitogen-activated protein kinase kinase kinase 2)
- MAP3K3 (mitogen-activated protein kinase kinase kinase 3)
- MAP3K7 (mitogen-activated protein kinase kinase kinase 7)
- MAPK1 (mitogen-activated protein kinase 1)
- MAPK14 (mitogen-activated protein kinase 14)
- MAPK3 (mitogen-activated protein kinase 3)
- MAPK8 (mitogen-activated protein kinase 8)
- MAPK9 (mitogen-activated protein kinase 9)
- MAPKAPK2 (MAPK activated protein kinase 2)
- MYD88 (MYD88 innate immune signal transduction adaptor)
- NFKB1 (nuclear factor kappa B subunit 1)
- NFKBIA (NFKB inhibitor alpha)
- NFKBIB (NFKB inhibitor beta)
- PELI1 (pellino E3 ubiquitin protein ligase 1)
- PELI2 (pellino E3 ubiquitin protein ligase family member 2)
- PIK3R1 (phosphoinositide-3-kinase regulatory subunit 1)
- PIK3R2 (phosphoinositide-3-kinase regulatory subunit 2)
- PLCG1 (phospholipase C gamma 1)
- PRKCZ (protein kinase C zeta)
- PTPN11 (protein tyrosine phosphatase non-receptor type 11)
- REL (REL proto-oncogene, NF-kB subunit)
- RELA (RELA proto-oncogene, NF-kB subunit)
- SQSTM1 (sequestosome 1)
- TAB1 (TGF-beta activated kinase 1 (MAP3K7) binding protein 1)
- TAB2 (TGF-beta activated kinase 1 (MAP3K7) binding protein 2)
- TAB3 (TGF-beta activated kinase 1 (MAP3K7) binding protein 3)
- TOLLIP (toll interacting protein)
- TRAF6 (TNF receptor associated factor 6)
- UBE2N (ubiquitin conjugating enzyme E2 N)
- UBE2V1 (ubiquitin conjugating enzyme E2 V1)

Set: IL1 signaling
Link: https://www.wikipathways.org/pathways/WP195.html
